Organism: Homo sapiens
Source: DISEASES (Jensen lab), knowledge channel; confidence from 1 to 5

Genes annotated directly (1):
- WRN (WRN RecQ like helicase): confidence 5, MedlinePlus

Term: Werner syndrome
A progeroid syndrome characterized by premature aging and age-related phenotypes such as atherosclerosis, arteriosclerosis, cataracts, osteoporosis, soft tissue calcification, premature thinning, graying, and loss of hair, as well as a high incidence of some types of cancers and that has material basis in mutations in the WRN gene, on chromosome 8.
Identifier: DOID:5688
Synonyms: adult premature ageing syndrome; adult premature aging syndrome; adult progeria; Werner's syndrome; Werners syndrome; WRN
Parent terms: is a autosomal recessive disease; is a progeroid syndrome; is a Premature Aging; is a DNA Repair-Deficiency Disorders
